P granule (GO:0043186)
Homo sapiens, miEAA, GO Annotations indirect mature

microRNAs (284):
hsa-miR-7844-5p, hsa-miR-421, hsa-miR-103b, hsa-miR-125b-5p, hsa-miR-215-3p, hsa-miR-6513-3p, hsa-miR-6864-3p, hsa-miR-3922-3p, hsa-miR-3605-5p, hsa-miR-548l, hsa-miR-4635, hsa-miR-497-3p, hsa-miR-6086, hsa-miR-4723-3p, hsa-miR-181d-5p, hsa-miR-6878-3p, hsa-miR-4325, hsa-miR-6879-3p, hsa-miR-4423-5p, hsa-miR-3672, hsa-miR-539-5p, hsa-miR-93-5p, hsa-miR-342-3p, hsa-miR-149-5p, hsa-miR-4748,
hsa-miR-624-3p, hsa-miR-4282, hsa-miR-4312, hsa-miR-657, hsa-miR-520g-3p, hsa-miR-4294, hsa-miR-653-3p, hsa-miR-6501-5p, hsa-miR-129-5p, hsa-miR-3191-5p, hsa-miR-4524b-5p, hsa-miR-5187-3p, hsa-miR-5003-5p, hsa-miR-30c-1-3p, hsa-miR-1185-5p, hsa-miR-1304-3p, hsa-miR-1277-5p, hsa-miR-596, hsa-let-7b-5p, hsa-miR-646, hsa-miR-221-3p, hsa-miR-573, hsa-miR-20a-5p, hsa-miR-3187-3p, hsa-miR-6887-3p,
hsa-miR-6793-3p, hsa-miR-543, hsa-miR-199b-5p, hsa-miR-487a-3p, hsa-miR-377-5p, hsa-miR-106b-5p, hsa-miR-106a-5p, hsa-miR-7703, hsa-miR-203a-3p, hsa-miR-452-3p, hsa-miR-221-5p, hsa-miR-301b-5p, hsa-miR-3924, hsa-miR-6858-5p, hsa-miR-744-3p, hsa-miR-3665, hsa-miR-8067, hsa-miR-3183, hsa-miR-30c-2-3p, hsa-miR-301a-5p, hsa-miR-10a-5p, hsa-miR-500a-5p, hsa-miR-21-5p, hsa-miR-181c-5p, hsa-miR-891a-3p,
hsa-miR-4722-3p, hsa-miR-371a-5p, hsa-miR-4781-3p, hsa-miR-504-3p, hsa-miR-548ap-3p, hsa-miR-154-3p, hsa-miR-455-3p, hsa-miR-4999-3p, hsa-miR-1-3p, hsa-miR-503-5p, hsa-miR-3664-5p, hsa-miR-212-5p, hsa-miR-4680-3p, hsa-miR-548az-3p, hsa-miR-17-5p, hsa-miR-4252, hsa-miR-3616-5p, hsa-miR-186-5p, hsa-miR-6504-5p, hsa-miR-4464, hsa-miR-519d-3p, hsa-miR-2115-5p, hsa-miR-4255, hsa-miR-6814-5p, hsa-miR-373-5p,
hsa-miR-629-3p, hsa-miR-92b-3p, hsa-miR-155-5p, hsa-miR-122-5p, hsa-miR-516a-3p, hsa-miR-6888-3p, hsa-miR-4272, hsa-miR-363-3p, hsa-miR-548av-5p, hsa-miR-548f-3p, hsa-miR-6871-5p, hsa-miR-4465, hsa-miR-548aa, hsa-miR-16-5p, hsa-miR-8485, hsa-miR-203b-3p, hsa-miR-4795-5p, hsa-miR-4666a-5p, hsa-miR-181a-5p, hsa-miR-202-5p, hsa-miR-505-5p, hsa-miR-4262, hsa-miR-4430, hsa-miR-1304-5p, hsa-miR-6747-3p,
hsa-miR-6773-3p, hsa-miR-1227-3p, hsa-miR-3120-5p, hsa-miR-6072, hsa-miR-4524a-5p, hsa-miR-146a-3p, hsa-miR-19b-3p, hsa-let-7a-5p, hsa-miR-19a-3p, hsa-miR-4435, hsa-miR-216b-3p, hsa-miR-1260b, hsa-miR-6875-3p, hsa-miR-6776-3p, hsa-miR-548p, hsa-miR-410-3p, hsa-miR-33b-3p, hsa-miR-4797-5p, hsa-miR-616-5p, hsa-miR-95-5p, hsa-miR-7111-3p, hsa-miR-548a-3p, hsa-miR-8066, hsa-miR-3135b, hsa-miR-143-5p,
hsa-miR-8073, hsa-miR-4537, hsa-miR-455-5p, hsa-miR-335-5p, hsa-miR-7158-3p, hsa-miR-6829-3p, hsa-miR-6727-3p, hsa-miR-7159-5p, hsa-miR-5087, hsa-miR-5698, hsa-miR-8055, hsa-miR-6791-3p, hsa-miR-192-5p, hsa-miR-6788-5p, hsa-miR-6794-3p, hsa-miR-199a-5p, hsa-miR-130b-5p, hsa-miR-6838-5p, hsa-miR-4653-5p, hsa-miR-25-3p, hsa-miR-4427, hsa-miR-8085, hsa-miR-222-3p, hsa-miR-5693, hsa-miR-4755-3p,
hsa-miR-3909, hsa-miR-6891-3p, hsa-miR-3163, hsa-miR-1250-3p, hsa-miR-526b-3p, hsa-miR-5582-3p, hsa-miR-1224-5p, hsa-miR-5580-3p, hsa-miR-6878-5p, hsa-miR-548at-5p, hsa-miR-3973, hsa-miR-520h, hsa-miR-3126-3p, hsa-miR-548s, hsa-miR-548n, hsa-miR-5011-5p, hsa-miR-1468-3p, hsa-miR-124-3p, hsa-miR-615-3p, hsa-miR-320a-3p, hsa-miR-367-5p, hsa-miR-593-5p, hsa-miR-8084, hsa-miR-190a-3p, hsa-miR-367-3p,
hsa-miR-516b-3p, hsa-miR-6508-5p, hsa-miR-588, hsa-miR-15a-5p, hsa-miR-548e-3p, hsa-miR-3115, hsa-miR-4304, hsa-miR-4440, hsa-miR-1257, hsa-miR-3921, hsa-miR-15b-5p, hsa-miR-3915, hsa-miR-372-5p, hsa-miR-106a-3p, hsa-miR-4639-3p, hsa-miR-505-3p, hsa-miR-6504-3p, hsa-miR-500b-3p, hsa-miR-4689, hsa-miR-6769b-3p, hsa-miR-26a-5p, hsa-miR-7162-5p, hsa-miR-4659a-3p, hsa-miR-8054, hsa-miR-215-5p,
hsa-miR-6780a-3p, hsa-miR-6516-5p, hsa-miR-6499-3p, hsa-miR-4794, hsa-miR-195-5p, hsa-miR-545-3p, hsa-miR-6731-5p, hsa-miR-183-5p, hsa-miR-641, hsa-miR-4701-5p, hsa-miR-25-5p, hsa-miR-153-5p, hsa-miR-515-3p, hsa-miR-548t-3p, hsa-miR-3176, hsa-miR-6744-3p, hsa-miR-181b-5p, hsa-miR-660-3p, hsa-miR-4757-5p, hsa-miR-651-5p, hsa-miR-433-5p, hsa-miR-20b-5p, hsa-miR-3679-5p, hsa-miR-150-5p, hsa-miR-3617-5p,
hsa-miR-497-5p, hsa-miR-1267, hsa-miR-658, hsa-miR-371b-5p, hsa-miR-6881-3p, hsa-miR-424-5p, hsa-miR-4680-5p, hsa-miR-93-3p, hsa-miR-26b-5p, hsa-miR-4512, hsa-miR-1278, hsa-miR-548ar-3p, hsa-miR-4496, hsa-miR-34a-5p, hsa-miR-1297, hsa-miR-3064-5p, hsa-miR-337-3p, hsa-miR-4659b-3p, hsa-miR-103a-3p, hsa-miR-3652, hsa-miR-548k, hsa-miR-32-5p, hsa-miR-4775, hsa-miR-5585-5p, hsa-miR-1976,
hsa-let-7c-3p, hsa-miR-664a-5p, hsa-miR-92a-3p, hsa-miR-519e-3p, hsa-miR-8068, hsa-miR-5680, hsa-miR-590-3p, hsa-miR-99a-5p, hsa-miR-5571-5p
